Set: PMC8055485 F1
Species: Homo sapiens
Database: Enrichr library PFOCR Pathways 2023
Study: PMC8055485
Set type: genes read from a pathway figure of a published paper
Resource: https://pfocr.wikipathways.org/

Genes (13):
REL, MTOR, FOXO3, IL6R, IGF1R, CRP, STAT3, RPS6, IRS1, RICTOR, IGF1, RELA, EIF4E
